# familial adult myoclonic epilepsy 4

Organism: Mus musculus
Source: Alliance of Genome Resources disease annotations
Evidence codes: IEA electronic annotation

A familial adult myoclonic epilepsy that has material basis in heterozygous mutation in the YEATS2 gene on chromosome 3q27.1.

Associated genes (1):
- Yeats2 (YEATS domain containing 2): implicated via orthology, IEA based on YEATS2 (Hsa), Yeats2 (Dme)

Identifier: DOID:0111693
Synonyms: FAME4; familial cortical myoclonic tremor and epilepsy 4; familial cortical myoclonic tremor with epilepsy 4; FCMTE4; YEATS2-RELATED CONDITION
Parent terms: is a autosomal dominant disease; is a familial adult myoclonic epilepsy
